cytolytic granule membrane
Mus musculus, Gene Ontology annotations

The lipid bilayer surrounding the cytolytic granule.

Identifier: GO:0101004
Parent terms: is a lysosomal membrane; part of cytolytic granule
Aspect: cellular component
Evidence codes: IEA electronic annotation; ISO sequence orthology; ISS sequence or structural similarity

Genes annotated directly (1):
- Stxbp2 (syntaxin binding protein 2): is active in, IEA; ISO | located in, IEA

Genes annotated directly: located in, ISS; IEA; ISO (4):
- Arl8b (ADP-ribosylation factor-like 8B)
- Kif5b (kinesin family member 5B)
- Lamp1 (lysosomal-associated membrane protein 1)
- Nkg7 (natural killer cell group 7 sequence)
